Organism: Canis lupus familiaris
Source: Gene Ontology annotations
Aspect: molecular function
Evidence codes: IEA electronic annotation

Genes annotated directly (1):
- ACOT8 (acyl-CoA thioesterase 8): enables, IEA

GO term: acetoacetyl-CoA hydrolase activity
Catalysis of the reaction: acetoacetyl-CoA + H2O = acetoacetate + CoA + H+.
Identifier: GO:0047603
Parent terms: is a acyl-CoA hydrolase activity
